Organism: Homo sapiens
Source: miEAA, NPInter mature

microRNAs (9):
- hsa-miR-205-3p
- hsa-miR-300
- hsa-miR-374c-5p
- hsa-miR-381-3p
- hsa-miR-485-3p
- hsa-miR-487a-3p
- hsa-miR-539-3p
- hsa-miR-655-3p
- hsa-miR-9-5p

microRNA set: C15orf61
